Organism: Homo sapiens
Source: Gene Ontology annotations
Aspect: biological process
Evidence codes: IEA electronic annotation; ISS sequence or structural similarity

Genes annotated directly (2):
- MYB (MYB proto-oncogene, transcription factor): involved in, IEA
- NMB (neuromedin B): involved in, ISS

GO term: positive regulation of testosterone secretion
Any process that activates or increases the frequency, rate or extent of testosterone secretion.
Identifier: GO:2000845
Parent terms: is a positive regulation of lipid transport; is a positive regulation of hormone secretion; is a regulation of testosterone secretion
Regulates: positively regulates testosterone secretion
